Transcription factor: CPEB1 (cytoplasmic polyadenylation element binding protein 1)
Species: Homo sapiens
Database: ChEA3 tissue library, urinary
Content: genes co-expressed with the factor in samples of this tissue

Co-expressed genes (300):
RP11-93O17.2 RP11-43P5.1 TTC39C PPM1N RPGRIP1 BCDIN3D GDPGP1 ELAVL3 HMGN1P14 RNASEH2B GPR85 EFR3B GPR35 CRB1 UBTFL9 MTHFD2P1 MYOG PCDHB1 ZNF333 DCUN1D3 FAM76A SLC25A48 PCNX2 TBR1 MMACHC
PPIAL4G SULT1A1 RHD CELF5 FAM110D SDC3 GPATCH2 PDGFA RSRC1 TMCO5B PGBD4 SRGAP2B ZNF688 KLLN SCUBE1 SYT14 PAK3 WNT3 CDKL1 FGF8 ERCC4 TOX4 ZNF284 CELF4 RAB12
PPIL6 CFAP157 RPS3AP46 RP11-350G24.2 CDH8 LRRC37A RP11-823P9.3 LMO3 TIAL1 MSX1 ZNF652 AC004386.4 ZNF66 RP11-354K4.1 ABC7-42418200C9.1 CNKSR2 CCDC13 ANKLE1 LLNLF-187D8.1 CNDP1 KRTAP5-4 SENP2 CD47 ZSWIM1 SLC30A7
NAV3 LRRC74B GOLGA2P11 ZNF578 DR1 FGF18 AC008686.1 FOXL2NB IL5RA ADRB1 ZNF285 CDH19 MIR9-1HG CYCSP35 AICDA CTC-281F24.3 NIFKP4 MOBP ZNF277 RP11-480O10.2 PTGIR OPRM1 OPRK1 TNR RP11-628J14.1
CCR4 RP11-484L7.1 CNGB1 SFI1 NMD3 MAS1 RP5-928E24.4 MIA2 NME7 STK31 ALG14 HYKK ACTG1P9 SLC18A1 SERAC1 RPH3A SHISA9 PEAK3 RP5-1198O20.5 PMP2 PIPSL TAC4 GABRA1 AC091493.1 RP11-548H18.2
MROH7 BROX HLA-DQA1 CCDC162P SLC6A20 SRRM4 GPLD1 LINC00933 PPIE SCRG1 LINC02898 RGR SLC38A6 SIX3 UBTFL11 AC017081.1 AC017081.3 FBXW10 KLF17 TRPM8 SRCIN1 GRIA1 ZNF233 TIMM50 CNR2
ST8SIA1 ZIK1P1 KIAA1210 RP11-113I24.1 NABP1 PDE11A INTS6 HTR3B POU2F3 ASTN2 SIAE NPAP1 AC073065.3 YRDCP1 GSTT4 RP11-1023L17.2 CCT6B ATP5MGL RP11-452D2.2 DAAM1 HTATSF1P1 PAX1 TARM1 SIGLEC15 WFDC1
C10orf53 KCNA2 RP11-455G16.1 SLC22A9 GSTO2 TMEM78 GUSBP1 BTBD19 CACNA1F MON1B GFRAL CCNDBP1 MGAT4C VSTM2A KRT26 RP5-994D16.11 BORCS8 U2AF1L4 LRRTM2 AC024560.3 PAX5 HOXB13 SLC12A5 ASAH2 ADNP
GALR1 CHRNA2 HNRNPA1P54 CCN5 RP11-15G8.1 FAM180B KIAA1328 CTC-479C5.12 KCNJ6 KLK2 KRABD5 ADGRF2P DCLRE1C CACNG2 GADL1 DGKG AFG1L GABRA4 CD180 EFHC1 MYO3B RP11-154D6.2 AL596220.1 NEGR1 PATE4
KCNMB1 SULT1B1 FBXO40 ZNF527 SEC14L3 BET1 ALPK1 KCNV1 RP11-74M13.4 C10orf71 FGF13 KPNA5 TTC7B HCN1 SPATA4 ADAMTSL3 SPATA2P1 TRABD2A RASEF AC138517.6 YAF2 FAM120C RAD54L2 RP11-494M8.1 HTN3
RP11-402K9.1 RP11-157L3.11 CTD-2179L22.1 RP11-1023L17.1 CTD-2062F14.2 SLC2A14 KIAA2012 CCDC144NL LRP2BP CLRN1 CYLC2 FAM241A ACSBG1 CCDC90B FKBP9P1 L3MBTL1 INO80C PCDHB13 HSPA9P1 HLA-V AL136097.1 PCDHGA8 SLITRK2 RIMBP3 SHC4
NEDD4 HTRA4 AKR1B15 B3GAT1 SNX29P2 LST1 OR9K2 RPL3L RD3 C8orf34 ZNF519 AL023806.1 EFCAB3 NXPE3 GRIN2B WDPCP XKR4 TLK1 POFUT3 MC2R CFAP92 RPLP0P2 CDKL3 TAF1L SSX2B
